Set: JAK1
Organism: Homo sapiens
Source: Harmonizome dataset MSigDB Cancer Gene Co-expression Modules
Set type: co-expressed gene
Association: gene-gene associations by co-expression of genes across collections of microarray samples
Measurement: gene expression by microarray or RNA-seq
Janus kinase 1. Janus kinase 1 (JAK1), is a member of a new class of protein-tyrosine kinases (PTK) characterized by the presence of a second phosphotransferase-related domain immediately N-terminal to the PTK domain. The second phosphotransferase domain bears all the hallmarks of a protein kinase, although its structure differs significantly from that of the PTK and threonine/serine kinase family members. JAK1 is a large, widely expressed membrane-associated phosphoprotein. JAK1 is involved in the interferon-alpha/beta and -gamma signal transduction pathways. The reciprocal interdependence between JAK1 and TYK2 activities in the interferon-alpha pathway, and between JAK1 and JAK2 in the interferon-gamma pathway, may reflect a requirement for these kinases in the correct assembly of interferon receptor complexes. These kinases couple cytokine ligand binding to tyrosine phosphorylation of various known signaling proteins and of a unique family of transcription factors termed the signal transducers and activators of transcription, or STATs. [provided by RefSeq, Jul 2008] (NCBI Entrez Gene Database, 3716)
Link: http://www.broadinstitute.org/gsea/msigdb/cards/GNF2_JAK1

Genes (32):
- ARL4C (ARF like GTPase 4C)
- PLAAT4 (phospholipase A and acyltransferase 4)
- ABHD17A (abhydrolase domain containing 17A, depalmitoylase)
- CD247 (CD247 molecule)
- SNRK (SNF related kinase)
- CYTH1 (cytohesin 1)
- FYN (FYN proto-oncogene, Src family tyrosine kinase)
- STK10 (serine/threonine kinase 10)
- BTN3A3 (butyrophilin subfamily 3 member A3)
- PRKCH (protein kinase C eta)
- SUN2 (Sad1 and UNC84 domain containing 2)
- PPP2R5C (protein phosphatase 2 regulatory subunit B'gamma)
- PTGER2 (prostaglandin E receptor 2)
- GSAP (gamma-secretase activating protein)
- ADGRE5 (adhesion G protein-coupled receptor E5)
- HLA-E (major histocompatibility complex, class I, E)
- RASSF1 (Ras association domain family member 1)
- NCR3 (natural cytotoxicity triggering receptor 3)
- BIN2 (bridging integrator 2)
- KLRB1 (killer cell lectin like receptor B1)
- CTSW (cathepsin W)
- CYTIP (cytohesin 1 interacting protein)
- ARHGEF3 (Rho guanine nucleotide exchange factor 3)
- GPR65 (G protein-coupled receptor 65)
- PTPN4 (protein tyrosine phosphatase non-receptor type 4)
- RAB29 (RAB29, member RAS oncogene family)
- ITGAL (integrin subunit alpha L)
- STK38 (serine/threonine kinase 38)
- PTPRC (protein tyrosine phosphatase receptor type C)
- CLEC2B (C-type lectin domain family 2 member B)
- JAK1 (Janus kinase 1)
- RAP1B (RAP1B, member of RAS oncogene family)
